Organism: Schizosaccharomyces pombe
Source: PomBase single-locus phenotype annotations

Genes whose perturbation gives this phenotype (409):
- abo1: abo1delta (deletion, cell growth assay) PMID:37787768
- ace2: ace2delta (deletion, cell growth assay) PMID:37787768
- acl1: acl1delta (deletion, cell growth assay) PMID:37787768
- acp1: acp1delta (deletion, cell growth assay) PMID:37787768
- ade10 (bifunctional IMP cyclohydrolase/phosphoribosylaminoimidazolecarboxamideformyltransferase): ade10delta (deletion, cell growth assay) PMID:37787768
- ade4: ade4delta (deletion, cell growth assay) PMID:37787768
- ade7: ade7delta (deletion, cell growth assay) PMID:37787768
- adh1: adh1delta (deletion, cell growth assay) PMID:37787768
- adn2 (transcription factor): adn2delta (deletion, cell growth assay) PMID:37787768
- aim21 (protein Aim21): aim21delta (deletion, cell growth assay) PMID:37787768
- aim22: aim22delta (deletion, cell growth assay) PMID:37787768
- air1: air1delta (deletion, cell growth assay) PMID:37787768
- alg3: alg3delta (deletion, cell growth assay) PMID:37787768
- alm1: alm1delta (deletion, cell growth assay) PMID:37787768
- alp31: alp31delta (deletion, cell growth assay) PMID:37787768
- amk2: amk2delta (deletion, cell growth assay) PMID:37787768
- apl2: apl2delta (deletion, cell growth assay) PMID:37787768
- apl4: apl4delta (deletion, cell growth assay) PMID:37787768
- apl5: apl5delta (deletion, cell growth assay) PMID:37787768
- apm3: apm3delta (deletion, cell growth assay) PMID:37787768
- aps3: aps3delta (deletion, cell growth assay) PMID:37787768
- arb1: arb1delta (deletion, cell growth assay) PMID:37787768
- arb2 (argonaute binding protein 2): arb2delta (deletion, cell growth assay) PMID:37787768
- arf6: arf6delta (deletion, cell growth assay) PMID:37787768
- arg12: arg12delta (deletion, cell growth assay) PMID:37787768
- arg6: arg6delta (deletion, cell growth assay) PMID:37787768
- arp42: arp42delta (deletion, cell growth assay) PMID:37787768
- arp5 (Ino80 complex actin-like protein Arp5): arp5delta (deletion, cell growth assay) PMID:37787768
- arp8 (Ino80 complex subunit Arp8): arp8delta (deletion, cell growth assay) PMID:37787768
- aru1: aru1delta (deletion, cell growth assay) PMID:37787768
- arv1: arv1delta (deletion, cell growth assay) PMID:37787768
- asl1: asl1delta (deletion, cell growth assay) PMID:37787768
- asp1: asp1delta (deletion, cell growth assay) PMID:37787768
- atd1: atd1delta (deletion, cell growth assay) PMID:37787768
- atf1: atf1delta (deletion, cell growth assay) PMID:37787768
- ath1: ath1delta (deletion, cell growth assay) PMID:37787768
- atp17 (F0-ATPase subunit F): atp17delta (deletion, cell growth assay) PMID:37787768
- atp2: atp2delta (deletion, cell growth assay) PMID:37787768
- atp25: atp25delta (deletion, cell growth assay) PMID:37787768
- atp4 (F0-ATPase subunit atp4): atp4delta (deletion, cell growth assay) PMID:37787768
- bgs2: bgs2delta (deletion, cell growth assay) PMID:37787768
- brl2 (histone H2B-K119 ubiquitin ligase complex (HULC) subunit, ubiquitin-protein ligase E3 Brl2): brl2delta (deletion, cell growth assay) PMID:37787768
- bst1: bst1delta (deletion, cell growth assay) PMID:37787768
- btf3: btf3delta (deletion, cell growth assay) PMID:37787768
- caa1 (aspartate aminotransferase): caa1delta (deletion, cell growth assay) PMID:37787768
- cbs2 (protein kinase activator): cbs2delta (deletion, cell growth assay) PMID:37787768; cbs2delta (deletion, cell growth assay) PMID:22140232
- ccp1: ccp1delta (deletion, cell growth assay) PMID:37787768
- ccq1: ccq1delta (deletion, cell growth assay) PMID:37787768
- cdc73: cdc73delta (deletion, cell growth assay) PMID:37787768
- cgi121: cgi121delta (deletion, cell growth assay) PMID:37787768
- cgs2 (dual-specifity cAMP/cGMP phosphodiesterase Cgs2): cgs2delta (deletion, cell growth assay) PMID:37787768
- cho1: cho1delta (deletion, cell growth assay) PMID:37787768
- chp2: chp2delta (deletion, cell growth assay) PMID:37787768
- cid12: cid12delta (deletion, cell growth assay) PMID:37787768
- ckb1: ckb1delta (deletion, cell growth assay) PMID:37787768
- ckk2: ckk2delta (deletion, cell growth assay) PMID:37787768
- cmc2: cmc1delta (deletion, cell growth assay) PMID:37787768
- cmk1: cmk1delta (deletion, cell growth assay) PMID:37787768
- cnp3 (centromere protein): cnp3delta (deletion, cell growth assay) PMID:37787768
- coa2 (cytochrome C oxidase assembly factor Coa2): coa2delta (deletion, cell growth assay) PMID:37787768
- coa3: coa3delta (deletion, cell growth assay) PMID:37787768
- coq12: coq12delta (deletion, cell growth assay) PMID:37787768
- coq8: coq8delta (deletion, cell growth assay) PMID:37787768
- cor1 (cornichon family protein): cor1delta (deletion, cell growth assay) PMID:37787768
- cpc2: cpc2delta (deletion, cell growth assay) PMID:37787768
- cph1: cph1delta (deletion, cell growth assay) PMID:37787768
- csi1: csi1delta (deletion, cell growth assay) PMID:37787768
- css1: css1delta (deletion, cell growth assay) PMID:37787768
- ctr4: ctr4delta (deletion, cell growth assay) PMID:37787768
- ctr6 (Cu transporter Ctr6): ctr6delta (deletion, cell growth assay) PMID:37787768
- ctu1: ctu1delta (deletion, cell growth assay) PMID:37787768
- cuf1: cuf1delta (deletion, cell growth assay) PMID:37787768
- cul4: cul4delta (deletion, cell growth assay) PMID:37787768
- cwf12 (protein Cwf12): cwf12delta (deletion, cell growth assay) PMID:37787768
- cwf14: cwf14delta (deletion, cell growth assay) PMID:37787768
- cys11 (cysteine synthase): cys11delta (deletion, cell growth assay) PMID:37787768
- cys2: cys2delta (deletion, cell growth assay) PMID:37787768
- cyt1: cyt1delta (deletion, cell growth assay) PMID:37787768
- dad3 (DASH complex subunit Dad3): dad3delta (deletion, cell growth assay) PMID:37787768
- dbp7: dbp7delta (deletion, cell growth assay) PMID:37787768
- ddb1: ddb1delta (deletion, cell growth assay) PMID:37787768
- dep1 (Rpd3L histone deacetylase complex subunit, Sds3-like family protein Dep1): dep1delta (deletion, cell growth assay) PMID:37787768
- dhm1: dhm1delta (deletion, cell growth assay) PMID:37787768
- dia4: dia4delta (deletion, cell growth assay) PMID:37787768
- dip1: dip1delta (deletion, cell growth assay) PMID:37787768
- dis2: dis2delta (deletion, cell growth assay) PMID:37787768
- dnt1 (nucleolar protein Dnt1): dnt1delta (deletion, cell growth assay) PMID:37787768
- dph1: dph1delta (deletion, cell growth assay) PMID:37787768
- dsc2: dsc2delta (deletion, cell growth assay) PMID:37787768
- dss1: dss1delta (deletion, cell growth assay) PMID:37787768
- duo1: duo1delta (deletion, cell growth assay) PMID:37787768
- eca39 (branched chain amino acid aminotransferase Eca39): eca39delta (deletion, cell growth assay) PMID:37787768
- ecm33: ecm33delta (deletion, cell growth assay) PMID:37787768
- efc25: efc25delta (deletion, cell growth assay) PMID:37787768
- efr3: efr3delta (deletion, cell growth assay) PMID:37787768
- eft202: eft202delta (deletion, cell growth assay) PMID:37787768
- elf1: elf1delta (deletion, cell growth assay) PMID:37787768
- elp3 (elongator complex histone acetyltransferase subunit Elp3): elp3delta (deletion, cell growth assay) PMID:37787768
- elp4: elp4delta (deletion, cell growth assay) PMID:37787768
- elp5 (elongator complex subunit Elp5): elp5delta (deletion, cell growth assay) PMID:37787768
- ely5: ely5delta (deletion, cell growth assay) PMID:37787768
- emc1 (protein Emc1): emc1delta (deletion, cell growth assay) PMID:37787768
- emc6: emc6delta (deletion, cell growth assay) PMID:37787768
- emr1: emr1delta (deletion, cell growth assay) PMID:37787768
- eng1: eng1delta (deletion, cell growth assay) PMID:37787768
- erd2: erd2delta (deletion, cell growth assay) PMID:37787768
- erf2: erf2delta (deletion, cell growth assay) PMID:37787768
- erg28: erg28delta (deletion, cell growth assay) PMID:37787768
- erm1: erm1delta (deletion, cell growth assay) PMID:37787768
- erp2: erp2delta (deletion, cell growth assay) PMID:37787768
- erp5: erp5delta (deletion, cell growth assay) PMID:37787768
- erv29: erv29delta (deletion, cell growth assay) PMID:37787768
- etr1: etr1delta (deletion, cell growth assay) PMID:37787768
- fah2: fah2delta (deletion, cell growth assay) PMID:37787768
- fbh1: fbh1delta (deletion, cell growth assay) PMID:37787768
- fig4: fig4delta (deletion, cell growth assay) PMID:37787768
- fim1: fim1delta (deletion, cell growth assay) PMID:37787768
- fkh2: fkh2delta (deletion, cell growth assay) PMID:37787768
- frp1: frp1delta (deletion, cell growth assay) PMID:37787768
- ftm5: ftm5delta (deletion, cell growth assay) PMID:37787768
- gcs1: gcs1delta (deletion, cell growth assay) PMID:37787768
- gem1: gem1delta (deletion, cell growth assay) PMID:37787768
- ght5 (plasma membrane high-affinity glucose/fructose:proton symporter Ght5): ght5delta (deletion, cell growth assay) PMID:37787768
- ght8: ght8delta (deletion, cell growth assay) PMID:37787768
- gid2: gid2delta (deletion, cell growth assay) PMID:37787768
- gos1: gos1delta (deletion, cell growth assay) PMID:37787768
- gpd1: gpd1delta (deletion, cell growth assay) PMID:37787768
- grn1: grn1delta (deletion, cell growth assay) PMID:37787768
- gsf1: gsf1delta (deletion, cell growth assay) PMID:37787768
- gtr1: gtr1delta (deletion, cell growth assay) PMID:37787768
- hem14: hem14delta (deletion, cell growth assay) PMID:37787768
- hhp1: hhp1delta (deletion, cell growth assay) PMID:37787768
- hhy1: hhy1delta (deletion, cell growth assay) PMID:37787768
- hip3: hip3delta (deletion, cell growth assay) PMID:37787768
- hip4: hip4delta (deletion, cell growth assay) PMID:37787768
- his2: his2delta (deletion, cell growth assay) PMID:37787768
- his6: his6delta (deletion, cell growth assay) PMID:37787768
- hmt2: hmt2delta (deletion, cell growth assay) PMID:37787768
- hsr1: hsr1delta (deletion, cell growth assay) PMID:37787768
- hst2: hst2delta (deletion, cell growth assay) PMID:37787768
- hus5: hus5delta (deletion, cell growth assay) PMID:37787768
- hut1: hut1delta (deletion, cell growth assay) PMID:37787768
- idh1: idh1delta (deletion, cell growth assay) PMID:37787768
- iec3: iec3delta (deletion, cell growth assay) PMID:37787768
- ies6: ies6delta (deletion, cell growth assay) PMID:37787768
- ilv5: ilv5delta (deletion, cell growth assay) PMID:37787768
- imp1: imp1delta (deletion, cell growth assay) PMID:37787768
- imp2: imp2delta (deletion, cell growth assay) PMID:37787768
- int6: int6delta (deletion, cell growth assay) PMID:37787768
- inv1: inv1delta (deletion, cell growth assay) PMID:37787768; inv1delta (deletion, cell growth assay) PMID:11136464
- ipk1 (inositol 1,3,4,5,6-pentakisphosphate (IP5) kinase): ipk1delta (deletion, cell growth assay) PMID:37787768
- ips1: ips1delta (deletion, cell growth assay) PMID:37787768
- irc6: irc6delta (deletion, cell growth assay) PMID:37787768
- iss9: iss9delta (deletion, cell growth assay) PMID:37787768
- isu1: isu1delta (deletion, cell growth assay) PMID:37787768
- kgd1: kgd1delta (deletion, cell growth assay) PMID:37787768
- kgd2: kgd2delta (deletion, cell growth assay) PMID:37787768
- kin1 (MARK/PAR-1 kinase Kin1): kin1delta (deletion, cell growth assay) PMID:37787768
- knh2: knh2delta (deletion, cell growth assay) PMID:37787768
- kti12: kti12delta (deletion, cell growth assay) PMID:37787768
- lat1: lat1delta (deletion, cell growth assay) PMID:37787768
- ldb1 (LIM domain binding protein): ldb1delta (deletion, cell growth assay) PMID:37787768
- leu2: leu2delta (deletion, cell growth assay) PMID:37787768
- leu3: leu3delta (deletion, cell growth assay) PMID:37787768
- leu5: leu5delta (deletion, cell growth assay) PMID:37787768
- lsb5: lsb5delta (deletion, cell growth assay) PMID:37787768
- lsd90: lsd90delta (deletion, cell growth assay) PMID:37787768
- ltv1: ltv1delta (deletion, cell growth assay) PMID:37787768
- lub1: lub1delta (deletion, cell growth assay) PMID:37787768
- lys1 (aminoadipate-semialdehyde dehydrogenase): lys1delta (deletion, cell growth assay) PMID:37787768
- lys12 (homoisocitrate dehydrogenase Lys12): lys12delta (deletion, cell growth assay) PMID:37787768
- lys2: lys2delta (deletion, cell growth assay) PMID:37787768
- maa1: maa1delta (deletion, cell growth assay) PMID:37787768
- mak2: mak2delta (deletion, cell growth assay) PMID:37787768
- mce1: mce1delta (deletion, cell growth assay) PMID:37787768
- mde4: mde4delta (deletion, cell growth assay) PMID:37787768
- med13: med13delta (deletion, cell growth assay) PMID:37787768
- med18: med18delta (deletion, cell growth assay) PMID:37787768
- med20: med20delta (deletion, cell growth assay) PMID:37787768
- med6: med6delta (deletion, cell growth assay) PMID:37787768
- met10: met10delta (deletion, cell growth assay) PMID:37787768
- met3: met3delta (deletion, cell growth assay) PMID:37787768
- met6: met6delta (deletion, cell growth assay) PMID:37787768
- met8: met8delta (deletion, cell growth assay) PMID:37787768
- meu29: meu29delta (deletion, cell growth assay) PMID:37787768
- mid1: mid1delta (deletion, cell growth assay) PMID:37787768
- mme1: mme1delta (deletion, cell growth assay) PMID:37787768
- mmp1 (endopeptidase catalytic subunit): mmp1delta (deletion, cell growth assay) PMID:37787768
- mmp2: mmp2delta (deletion, cell growth assay) PMID:37787768
- mpc2: mpc2delta (deletion, cell growth assay) PMID:37787768
- mph1: mph1delta (deletion, cell growth assay) PMID:37787768
- mre11: mre11delta (deletion, cell growth assay) PMID:37787768
- mrf1: mrf1delta (deletion, cell growth assay) PMID:37787768
- mrh5: mrh5delta (deletion, cell growth assay) PMID:37787768
- mss1: mss1delta (deletion, cell growth assay) PMID:37787768
- mss116: mss116delta (deletion, cell growth assay) PMID:37787768
- mtg1: mtg1delta (deletion, cell growth assay) PMID:37787768
- mtq2: mtq2delta (deletion, cell growth assay) PMID:37787768
- mub1: mub1delta (deletion, cell growth assay) PMID:37787768
- mug143: mug143delta (deletion, cell growth assay) PMID:37787768
- mug147: mug147delta (deletion, cell growth assay) PMID:37787768
- myo1: myo1delta (deletion, cell growth assay) PMID:37787768
- myo52: myo52delta (deletion, cell growth assay) PMID:37787768
- myp2: myp2delta (deletion, cell growth assay) PMID:37787768
- nab3: nab3delta (deletion, cell growth assay) PMID:37787768
- nbs1: nbs1delta (deletion, cell growth assay) PMID:37787768
- nce103: nce103delta (deletion, cell growth assay) PMID:37787768
- new20: new20delta (deletion, cell growth assay) PMID:37787768
- nfs1: nfs1delta (deletion, cell growth assay) PMID:37787768
- ngg1: ngg1delta (deletion, cell growth assay) PMID:37787768
- nmt1: nmt1delta (deletion, cell growth assay) PMID:37787768
- not2: not2delta (deletion, cell growth assay) PMID:37787768
- npp106: npp106delta (deletion, cell growth assay) PMID:37787768
- npr2: npr2delta (deletion, cell growth assay) PMID:37787768
- nse5: nse5delta (deletion, cell growth assay) PMID:37787768
- nst1: nst1delta (deletion, cell growth assay) PMID:37787768
- ntu1: ntu1delta (deletion, cell growth assay) PMID:37787768
- nur1: nur1delta (deletion, cell growth assay) PMID:37787768
- nus1: nus1delta (deletion, cell growth assay) PMID:37787768
- nvj2 (uncharacterized protein): nvj2delta (deletion, cell growth assay) PMID:37787768
- nxt3 (ubiquitin protease cofactor Nxt3): nxt3delta (deletion, cell growth assay) PMID:37787768
- oct1 (peptidase Oct1): oct1delta (deletion, cell growth assay) PMID:37787768
- ogm4: ogm4delta (deletion, cell growth assay) PMID:37787768
- omh6: omh6delta (deletion, cell growth assay) PMID:37787768
- pabp: pabpdelta (deletion, cell growth assay) PMID:37787768
- pan2 (poly(A)-specific ribonuclease complex subunit Pan2): pan2delta (deletion, cell growth assay) PMID:37787768
- pan3: pan3delta (deletion, cell growth assay) PMID:37787768
- pcc1: pcc1delta (deletion, cell growth assay) PMID:37787768
- pdc2: pdc2delta (deletion, cell growth assay) PMID:37787768
- pdk1 (serine/threonine protein kinase Ppk21/Pdk1): pdk1delta (deletion, cell growth assay) PMID:37787768
- pef1: pef1delta (deletion, cell growth assay) PMID:37787768
- pep3: pep3delta (deletion, cell growth assay) PMID:37787768
- pet1: pet1delta (deletion, cell growth assay) PMID:37787768
- pet117: pet117delta (deletion, cell growth assay) PMID:37787768
- pet801: pet801delta (deletion, cell growth assay) PMID:37787768
- pex12: pex12delta (deletion, cell growth assay) PMID:37787768
- pfa5: pfa5delta (deletion, cell growth assay) PMID:37787768
- pin1: pin1delta (deletion, cell growth assay) PMID:37787768
- pka1: pka1delta (deletion, cell growth assay) PMID:37787768
- pma2 (P3-type proton ATPase Pma2): pma2delta (deletion, cell growth assay) PMID:37787768
- pmt3: pmt3delta (deletion, cell growth assay) PMID:37787768
- png1: png1delta (deletion, cell growth assay) PMID:37787768
- pnk1: pnk1delta (deletion, cell growth assay) PMID:37787768
- pof12: pof12delta (deletion, cell growth assay) PMID:37787768
- pof3: pof3delta (deletion, cell growth assay) PMID:37787768
- pom1: pom1delta (deletion, cell growth assay) PMID:37787768
- pos5: pos5delta (deletion, cell growth assay) PMID:37787768
- ppr10 (protein Ppr10): ppr10delta (deletion, cell growth assay) PMID:37787768
- ppr2: ppr2delta (deletion, cell growth assay) PMID:37787768
- ppr3: ppr3delta (deletion, cell growth assay) PMID:37787768
- ppr7: ppr7delta (deletion, cell growth assay) PMID:37787768
- pre6: pre6delta (deletion, cell growth assay) PMID:37787768
- prt1: prt1delta (deletion, cell growth assay) PMID:37787768
- psg2: psg2delta (deletion, cell growth assay) PMID:37787768
- ptc4: ptc4delta (deletion, cell growth assay) PMID:37787768
- ptp4: ptp4delta (deletion, cell growth assay) PMID:37787768
- pub1: pub1delta (deletion, cell growth assay) PMID:37787768
- pus7: pus7delta (deletion, cell growth assay) PMID:37787768
- pvg2: pvg2delta (deletion, cell growth assay) PMID:37787768
- qcr2 (ubiquinol-cytochrome-c reductase complex core protein Qcr2): qcr2delta (deletion, cell growth assay) PMID:37787768
- qcr8: qcr8delta (deletion, cell growth assay) PMID:37787768
- qcr9: qcr9delta (deletion, cell growth assay) PMID:37787768
- rad24: rad24delta (deletion, cell growth assay) PMID:37787768
- rad50: rad50delta (deletion, cell growth assay) PMID:37787768
- rad51: rad51delta (deletion, cell growth assay) PMID:37787768
- rad55: rad55delta (deletion, cell growth assay) PMID:37787768
- rad57: rad57delta (deletion, cell growth assay) PMID:37787768
- raf1: raf1delta (deletion, cell growth assay) PMID:37787768
- rbd1: rbd1delta (deletion, cell growth assay) PMID:37787768
- rcr1: rcr1delta (deletion, cell growth assay) PMID:37787768
- rep2: rep2delta (deletion, cell growth assay) PMID:37787768
- rex1: rex1delta (deletion, cell growth assay) PMID:37787768
- rgp1: rgp1delta (deletion, cell growth assay) PMID:37787768
- rgs1: rgs1delta (deletion, cell growth assay) PMID:37787768
- rhp14: rhp14delta (deletion, cell growth assay) PMID:37787768
- rhp23: rhp23delta (deletion, cell growth assay) PMID:37787768
- ric1 (Rab-specific(Ryh1/Ypt6) Ric1-Rgp1 guanyl-nucleotide exchange factor subunit Ric1/Sat4): ric1delta (deletion, cell growth assay) PMID:37787768
- rik1: rik1delta (deletion, cell growth assay) PMID:37787768
- rlc1: rlc1delta (deletion, cell growth assay) PMID:37787768
- rok1: rok1delta (deletion, cell growth assay) PMID:37787768
- rpa12 (DNA-directed RNA polymerase I core subunit Rpa12): rpa12delta (deletion, cell growth assay) PMID:37787768
- rpl1702: rpl1702delta (deletion, cell growth assay) PMID:37787768
- rpl1801: rpl1801delta (deletion, cell growth assay) PMID:37787768
- rpl2002: rpl2002delta (deletion, cell growth assay) PMID:37787768
- rpl2702: rpl2702delta (deletion, cell growth assay) PMID:37787768
- rpl3702: rpl3702delta (deletion, cell growth assay) PMID:37787768
- rpl3703: rpl3703delta (deletion, cell growth assay) PMID:37787768
- rpl39 (60S ribosomal protein eL39 RPL39): rpl39delta (deletion, cell growth assay) PMID:37787768
- rpl501: rpl501delta (deletion, cell growth assay) PMID:37787768
- rpm2: rpm2delta (deletion, cell growth assay) PMID:37787768
- rpp202: rpp202delta (deletion, cell growth assay) PMID:37787768
- rps002 (40S ribosomal protein S0B): rps002delta (deletion, cell growth assay) PMID:37787768
- rps1002: rps1002delta (deletion, cell growth assay) PMID:37787768
- rps1101: rps1101delta (deletion, cell growth assay) PMID:37787768
- rps1502: rps1502delta (deletion, cell growth assay) PMID:37787768
- rps1701: rps1701delta (deletion, cell growth assay) PMID:37787768
- rps23: rps23delta (deletion, cell growth assay) PMID:37787768
- rps2601: rps2601delta (deletion, cell growth assay) PMID:37787768
- rps2801: rps2801delta (deletion, cell growth assay) PMID:37787768
- rps3001: rps3001delta (deletion, cell growth assay) PMID:37787768
- rps3002: rps3002delta (deletion, cell growth assay) PMID:37787768
- rps402: rps402delta (deletion, cell growth assay) PMID:37787768
- rps502: rps502delta (deletion, cell growth assay) PMID:37787768
- rps602: rps602delta (deletion, cell growth assay) PMID:37787768
- rrf1: rrf1delta (deletion, cell growth assay) PMID:37787768
- rsa1: rsa1delta (deletion, cell growth assay) PMID:37787768
- rsa3: rsa3delta (deletion, cell growth assay) PMID:37787768
- rxt2: rxt2delta (deletion, cell growth assay) PMID:37787768
- ryh1: ryh1delta (deletion, cell growth assay) PMID:37787768
- sdh1: sdh1delta (deletion, cell growth assay) PMID:37787768
- sec65: sec65delta (deletion, cell growth assay) PMID:37787768
- sec67: sec67delta (deletion, cell growth assay) PMID:37787768
- sen1: sen1delta (deletion, cell growth assay) PMID:37787768
- set1: set1delta (deletion, cell growth assay) PMID:37787768
- sfh1: sfh1-13 (amino_acid_mutation, Not assayed or wild type, cell growth assay) PMID:30155942; sfh1-12 (amino_acid_mutation, Not assayed or wild type, cell growth assay) PMID:30155942
- sft1: sft1delta (deletion, cell growth assay) PMID:37787768
- sft2: sft2delta (deletion, cell growth assay) PMID:37787768
- sgf73: sgf73delta (deletion, cell growth assay) PMID:37787768
- shd1: shd1delta (deletion, cell growth assay) PMID:37787768
- shm1: shm1delta (deletion, cell growth assay) PMID:37787768
- sin1: sin1delta (deletion, cell growth assay) PMID:37787768
- sls1: sls1delta (deletion, cell growth assay) PMID:37787768
- sno1: sno1delta (deletion, cell growth assay) PMID:37787768
- snz1: snz1delta (deletion, cell growth assay) PMID:37787768
- sol1: sol1delta (deletion, cell growth assay) PMID:37787768
- spc1: spc1delta (deletion, cell growth assay) PMID:37787768
- spc19: spc19delta (deletion, cell growth assay) PMID:37787768
- spc2: spc2delta (deletion, cell growth assay) PMID:37787768
- spc34: spc34delta (deletion, cell growth assay) PMID:37787768
- spe1: spe1delta (deletion, cell growth assay) PMID:37787768
- spf1: spf1delta (deletion, cell growth assay) PMID:37787768
- spn4: spn4delta (deletion, cell growth assay) PMID:37787768
- spn5: spn5delta (deletion, cell growth assay) PMID:37787768
- spo12: spo12delta (deletion, cell growth assay) PMID:37787768
- SPOM_SPAC1805.14: SPAC1805.14delta (deletion, cell growth assay) PMID:37787768
- SPOM_SPAC186.07C: SPAC186.07cdelta (deletion, cell growth assay) PMID:37787768
- SPOM_SPAC1B3.20: SPAC1B3.20delta (deletion, cell growth assay) PMID:37787768
- SPOM_SPAC227.17C: rea1delta (deletion, cell growth assay) PMID:37787768
- SPOM_SPAC24H6.08: SPAC24H6.08delta (deletion, cell growth assay) PMID:37787768
- SPOM_SPAC27E2.03C: ola1delta (deletion, cell growth assay) PMID:37787768
- SPOM_SPAC27E2.11C: SPAC27E2.11cdelta (deletion, cell growth assay) PMID:37787768
- SPOM_SPAC56E4.03: SPAC56E4.03delta (deletion, cell growth assay) PMID:37787768
- SPOM_SPAC8F11.08C: SPAC8F11.08cdelta (deletion, cell growth assay) PMID:37787768
- SPOM_SPAC926.06C: SPAC926.06cdelta (deletion, cell growth assay) PMID:37787768
- SPOM_SPAP27G11.14C: SPAP27G11.14cdelta (deletion, cell growth assay) PMID:37787768
- SPOM_SPBC17A3.06: SPBC17A3.06delta (deletion, cell growth assay) PMID:37787768
- SPOM_SPBC1861.05: SPBC1861.05delta (deletion, cell growth assay) PMID:37787768
- SPOM_SPBC23G7.13C: SPBC23G7.13cdelta (deletion, cell growth assay) PMID:37787768
- SPOM_SPBC2A9.02 (NAD-dependent epimerase/dehydratase family protein): SPBC2A9.02delta (deletion, cell growth assay) PMID:37787768
- SPOM_SPCC1235.17: SPCC1235.17delta (deletion, cell growth assay) PMID:37787768
- SPOM_SPCC1259.16: SPCC1259.16delta (deletion, cell growth assay) PMID:37787768
- SPOM_SPCC1672.11C: SPCC1672.11cdelta (deletion, cell growth assay) PMID:37787768
- SPOM_SPCC757.13: SPCC757.13delta (deletion, cell growth assay) PMID:37787768
- SPOM_SPCC825.01: SPCC825.01delta (deletion, cell growth assay) PMID:37787768
- srm1: srm1delta (deletion, cell growth assay) PMID:37787768
- sro7: sro7delta (deletion, cell growth assay) PMID:37787768
- ssn6 (transcriptional corepressor Ssn6): ssn6delta (deletion, cell growth assay) PMID:37787768
- ssp2 (AMP-activated serine/threonine-protein kinase catalytic subunit Ssp2): ssp2delta (deletion, cell growth assay) PMID:37787768; ssp2delta (deletion, cell growth assay) PMID:22140232
- sst2 (AMSH-like ubiquitin-specific protease): sst2delta (deletion, cell growth assay) PMID:37787768
- stc1: stc1delta (deletion, cell growth assay) PMID:37787768
- sti1: sti1delta (deletion, cell growth assay) PMID:37787768
- sur2: sur2delta (deletion, cell growth assay) PMID:37787768
- svf1: svf1delta (deletion, cell growth assay) PMID:37787768
- swd1: swd1delta (deletion, cell growth assay) PMID:37787768
- swd3: swd3delta (deletion, cell growth assay) PMID:37787768
- sws1: sws1delta (deletion, cell growth assay) PMID:37787768
- tdh1: tdh1delta (deletion, cell growth assay) PMID:37787768
- tea1: tea1delta (deletion, cell growth assay) PMID:37787768
- thf1: thf1delta (deletion, cell growth assay) PMID:37787768
- thi1: thi1delta (deletion, cell growth assay) PMID:37787768
- thi201: thi201delta (deletion, cell growth assay) PMID:37787768
- thi4: thi4delta (deletion, cell growth assay) PMID:37787768
- tho5: tho5delta (deletion, cell growth assay) PMID:37787768
- tim15: zim17delta (deletion, cell growth assay) PMID:37787768
- tip1: tip1delta (deletion, cell growth assay) PMID:37787768
- tlg2: tlg2delta (deletion, cell growth assay) PMID:37787768
- tma23: tma23delta (deletion, cell growth assay) PMID:37787768
- toe1: toe1delta (deletion, cell growth assay) PMID:37787768
- trm140: trm140delta (deletion, cell growth assay) PMID:37787768
- trm5: trm5delta (deletion, cell growth assay) PMID:37787768
- tup12: tup12delta (deletion, cell growth assay) PMID:37787768
- uap1: uap1delta (deletion, cell growth assay) PMID:37787768
- uba42: uba42delta (deletion, cell growth assay) PMID:37787768
- ubc6: ubc6delta (deletion, cell growth assay) PMID:37787768
- ubr1: ubr1delta (deletion, cell growth assay) PMID:37787768
- ura2: ura2delta (deletion, cell growth assay) PMID:37787768
- ura5: ura5delta (deletion, cell growth assay) PMID:37787768
- uro1 (uricase): uro1delta (deletion, cell growth assay) PMID:37787768
- usp102: usp102delta (deletion, cell growth assay) PMID:37787768
- vas2: vas2delta (deletion, cell growth assay) PMID:37787768
- vps11: vps11delta (deletion, cell growth assay) PMID:37787768
- vps17: vps17delta (deletion, cell growth assay) PMID:37787768
- vps25: vps25delta (deletion, cell growth assay) PMID:37787768
- vps35 (retromer complex subunit Vps35): vps35delta (deletion, cell growth assay) PMID:37787768
- vps38: vps38delta (deletion, cell growth assay) PMID:37787768
- vps41: vps41delta (deletion, cell growth assay) PMID:37787768
- vps45: vps45delta (deletion, cell growth assay) PMID:37787768
- vps66: vps66delta (deletion, cell growth assay) PMID:37787768
- vtc4: vtc4delta (deletion, cell growth assay) PMID:37787768
- wbp4: wbp4delta (deletion, cell growth assay) PMID:37787768
- win1: win1delta (deletion, cell growth assay) PMID:37787768
- wis1: wis1delta (deletion, cell growth assay) PMID:37787768
- wis2: wis2delta (deletion, cell growth assay) PMID:37787768
- wsp1 (actin assembly factor): wsp1delta (deletion, cell growth assay) PMID:37787768
- yhm2: yhm2delta (deletion, cell growth assay) PMID:37787768
- yox1: yox1delta (deletion, cell growth assay) PMID:37787768
- ypt7 (GTPase Ypt7): ypt7delta (deletion, cell growth assay) PMID:37787768
- ysp2: ysp2delta (deletion, cell growth assay) PMID:37787768
- yta12: yta12delta (deletion, cell growth assay) PMID:37787768

Phenotype: decreased cell population growth on sucrose carbon source
A vegetative cell population growth phenotype in which cell growth is decreased relative to normal in a medium containing sucrose as the carbon source.
Identifier: FYPO:0001176
Synonyms: decreased vegetative cell growth on sucrose carbon source
Parent terms: is a decreased vegetative cell population growth
